myopathy, lactic acidosis, and sideroblastic anemia 2
Rattus norvegicus, Rat Genome Database disease ontology annotations

A myopathy, lactic acidosis, and sideroblastic anemia characterized by marked phenotypic variablity in time of onset and severity of symptoms that has material basis in homozyous or compound heterozygous mutation in YARS2 on 12p11.21.

Identifier: DOID:0111186
Synonyms: MLASA2; YARS2-RELATED CONDITION; YARS2-RELATED DISORDERS
Parent terms: is a myopathy, lactic acidosis, and sideroblastic anemia
Evidence codes: ISO sequence orthology

Genes annotated directly (1):
- Yars2 (tyrosyl-tRNA synthetase 2): ISO from OMIM; ISO from ClinVar PMID:20598274
